Pseudopleuronectes americanus: curated Gene Ontology annotations
Source: UniProt-GOA
Evidence codes: IDA direct assay; IEP expression pattern; IPI physical interaction; ISS sequence or structural similarity; TAS traceable author statement

ice binding (molecular function, GO:0050825)
- P04002 (Ice-structuring protein A): enables, TAS PMID:1738160
- Q99013 (Ice-structuring protein B): enables, TAS PMID:1738160

identical protein binding (molecular function, GO:0042802)
- P04002: enables, IPI with UniProtKB:P04002 PMID:27086686
- B1P0S1 (Antifreeze protein Maxi): enables, IPI with UniProtKB:B1P0S1 PMID:24531972

homoiothermy (biological process, GO:0042309)
- Q99013: involved in, IEP PMID:3769927

response to freezing (biological process, GO:0050826)
- Q99013: involved in, IEP PMID:3769927

basal plasma membrane (cellular component, GO:0009925)
- SLC22A6 (Solute carrier family 22 member 6): located in, ISS

basolateral plasma membrane (cellular component, GO:0016323)
- SLC22A6: located in, ISS

extracellular region (cellular component, GO:0005576)
- P04002: located in, IDA PMID:3769927
- Q99013: located in, IDA PMID:3769927

plasma membrane (cellular component, GO:0005886)
- SLC22A6: located in, ISS
- slc12a3 (Solute carrier family 12 member 3): located in, ISS
